cAMP-dependent chloride channel F508 deletion (CFTR del F508)
Therapeutic Target Database, successful target

Gene: CFTR
Synonyms: cAMP-dependent chloride channel (del F508); Cystic fibrosis transmembrane conductance regulator (del F508); Channel conductance-controlling ATPase; CFTR; ATP-binding cassette sub-family C member 7 (del F508); ABCC7 (del F508)
Class: ABC transporter
EC number: EC 5.6.1.6
Function: Epithelial ion channel that plays an important role in the regulation of epithelial ion and water transport and fluid homeostasis. Mediates the transport of chloride ions across the cell membrane. Channel activity is coupled to ATP hydrolysis. The ion channel is also permeable to HCO(3-); selectivity depends on the extracellular chloride concentration. Exerts its function also by modulating the activity of other ion channels and transporters. Plays an important role in airway fluid homeostasis. Contributes to the regulation of the pH and the ion content of the airway surface fluid layer and thereby plays an important role in defense against pathogens. Modulates the activity of the epithelial sodium channel (ENaC) complex, in part by regulating the cell surface expression of the ENaC complex. Inhibits the activity of the ENaC channel containing subunits SCNN1A, SCNN1B and SCNN1G. Inhibits the activity of the ENaC channel containing subunits SCNN1D, SCNN1B and SCNN1G, but not of the ENaC channel containing subunits SCNN1A, SCNN1B and SCNN1G. May regulate bicarbonate secretion and salvage in epithelial cells by regulating the transporter SLC4A7. Can inhibit the chloride channel activity of ANO1. Plays a role in the chloride and bicarbonate homeostasis during sperm epididymal maturation and capacitation.

Drugs by highest clinical status
Approved: Lumacaftor + ivacaftor (enhancer)
